huntingtons disease
Homo sapiens, Harmonizome dataset KEGG Pathways

Set type: pathway
Association: protein-pathway associations from curated pathways
Measurement: association by literature curation

Genes (31):
- CLTB (clathrin light chain B)
- CREBBP (CREB binding lysine acetyltransferase)
- CASP6 (caspase 6)
- CALM3 (calmodulin 3)
- NCOR1 (nuclear receptor corepressor 1)
- DCTN1 (dynactin subunit 1)
- IFT57 (intraflagellar transport 57)
- RASA1 (RAS p21 protein activator 1)
- CASP3 (caspase 3)
- HAP1 (huntingtin associated protein 1)
- PLEKHA8 (pleckstrin homology domain containing A8)
- CLTCL1 (clathrin heavy chain like 1)
- GRB2 (growth factor receptor bound protein 2)
- CLTC (clathrin heavy chain)
- CASP1 (caspase 1)
- CALML6 (calmodulin like 6)
- CALM1 (calmodulin 1)
- CBS (cystathionine beta-synthase)
- BDNF (brain derived neurotrophic factor)
- HTT (huntingtin)
- GAPDH (glyceraldehyde-3-phosphate dehydrogenase)
- HIP1 (huntingtin interacting protein 1)
- EP300 (EP300 lysine acetyltransferase)
- TP53 (tumor protein p53)
- TGM2 (transglutaminase 2)
- CLTA (clathrin light chain A)
- CASP8 (caspase 8)
- CALML3 (calmodulin like 3)
- BAX (BCL2 associated X, apoptosis regulator)
- UBE2K (ubiquitin conjugating enzyme E2 K)
- CALM2 (calmodulin 2)
